# dorsomedial preoptic area, superficial part

Organism: Mus musculus
Source: Enrichr library Allen Brain Atlas
Set type: genes expressed above or below the brain average in a brain structure
Resource: http://www.brain-map.org/

Up-regulated or higher (301):
Abcb7, Accs, Acer3, Acot8, Actrt2, Adam28, Adam29, Adam30, Adamts18, Adhfe1, Aif1, Alkbh3, Alx3, Amhr2, Ankrd2, Ankrd34a, Ano2, Appbp2, Ar, Arl6, Armcx3, Arrdc2, Art1, Asb4, Avp,
Bach2, Bcs1l, Bub1, C11ORF65, C11ORF85, C14ORF180, C19ORF24, C1ORF85, C1qtnf6, C2ORF49, C2ORF57, C2ORF61, Cabyr, Camp, Castor1, Catsperb, Cav3, Ccdc15, Ccdc18, Ccl1, Cd300ld, Cd53, Cd79a, Cebpe, Cfb,
Chd1l, Chrnb1, Chtf18, Cisd2, Clcc1, Cnn1, Cnn2, Col22a1, Col23a1, Col4a3, Cpa1, Cpsf4l, Cpxm1, Cst5, Ctdsp1, Ctns, Ctsk, Cxcl13, Cyb561d1, Cyb561d2, Cyp1a1, Cyp24a1, Cyp26a1, Dcstamp, Dctd,
Ddo, Derl3, Dntt, Dsg3, Ebf4, Efhd1, Emp3, Entpd8, Ephx3, Epyc, F10, F9, Fam98b, Fastkd5, Fbxo32, Fcer1g, Fcgr2b, Fcrla, Fermt1, Fgf23, Frem2, G6pc1, Gal, Gc, Gbp2,
Gdpd4, Gfra3, Gja5, Gnai3, Gnat2, Gnpda2, Gpc3, Grtp1, Grxcr2, Haus4, Heatr6, Hesx1, HIST1H2BI, Hoxa10, Hoxa7, Hrh4, Hsd3b1, Hsd3b7, Hyal1, Idh1, Ifit1bl2, Igbp1, Igf2bp1, Il17b, Il1rl1,
Il27ra, Ing5, Inhbe, Insl5, Izumo1r, Jmjd8, Kcne4, Klf4, Klhl10, Klhl21, Klrb1, Kprp, Krcc1, Krt14, Kti12, Lamb2, Lap3, Lcn2, Ldb2, Lenep, Lhx6, Lif, Liph, Lman1l, Lox,
Lpo, Lrrc40, Magt1, Map3k11, Mcm4, Mep1a, Mettl1, Mob3b, Mpo, Mrgpre, Mtmr9, Mttp, Muc13, Mycbp, Mypn, Mzt1, Nfe2l2, Nfkbid, Ngfr, Nhej1, Nipal4, Nipsnap3a, Nlrx1, Nr2f2, Tec,
Nrg4, Ntn4, Ntrk1, Nuf2, Nufip2, Odf2l, Or1q1, Or6s1, Osgin1, Oxt, P2rx3, Pacrgl, Pbx1, Pcdha2, Pde6c, Pdik1l, Peg10, Pgc, Pgr, Pi4k2b, Pla2g3, Pla2g4b, Pla2r1, Plac1, Plcb3,
Plin5, Plscr4, Pold1, Polq, Ppwd1, Prap1, Prkd3, Prpf3, Prps1l1, Prpsap1, Psapl1, Ptrh2, Pwp1, Ralb, Rarres2, Reg3g, Rin3, Ripk3, Rlbp1, Rnf139, Rnf183, Rnf213, Rpl3l, Rpp40, Rtl3,
Rtn4ip1, S100a4, Sass6, Scamp4, Scara5, Sdc4, Sell, Sema3c, Shroom1, Sigirr, Sil1, Slc13a1, Slc14a2, Slc15a3, Slc17a2, Slc22a6, Slc25a24, Slc25a34, Slc27a5, Slc4a1, Slc5a11, Slc67a1, Slc6a16, Slc6a18, Slc6a6,
Lat2, SLCO1A2, Spaca7, Spdef, Spink1, Spmap2, Sspo, Stil, Sycn, Taar6, Tasp1, Tbc1d10c, Tbc1d16, Tcf21, Tdrd6, Terf1, Tex22, Tgm6, Thsd1, Tmcc3, Tmem121, Tmem161b, Tmem168, Tmem176a, Tmem190,
Tmem209, Tmprss11d, Tnfaip2, Tpo, Trarg1, Trat1, Ttll4, Uba1, Ubxn2a, Ugt2b5, Usp21, Vav1, Vax1, Vma22, Vps37c, Vrk2, Vsig2, Vsig4, Vwa5a, Wipf1, Yipf7, Zdhhc4, ZNF267, ZNF334, ZNF688,
Zpbp

Down-regulated or lower (300):
Lgsn Qrich1 Tinf2 Dock9 Atp6v1g2 Limk1 Psmc1 Nars1 Timm8a1 Zdhhc24 Wdtc1 C1ORF27 Maea ZNF23 Ccdc7a 6430548M08Rik Slc12a5 Wwp1 Dbr1 Mfap3l Ddx18 Hgsnat Ncbp2 Atp5f1c Ubac1
Peg3 Sanbr Nsrp1 Opa1 Ehmt2 Pitrm1 Mrps26 Cadm4 Ss18l2 Rnf5 Cmas H1f0 Celsr2 C2ORF69 ZNF773 Dad1 Usp49 Exoc1 Rwdd1 CYP4A11 Pcdhb6 Rab3a Dexi Gcn1 Preb
Plekhh2 Lta4h Cd164l2 Atp6v1e2 Yeats2 Tlk2 Gmppa Ncoa1 Mdh1b Snf8 Rtf1 Amz1 Tubb2b Nrn1 Hmbox1 Nck1 Cfap184 Pygo2 Cramp1 Sbds Ccnt2 C4ORF19 Klhl11 Eif1ax Inpp5a
Cox5a Heatr5a Ttll7 Snapc4 C1ORF177 Polr1b Kifap3 Pgk1 Cadps Shisa4 Arid4b Aard Vps25 Akt3 Zfp91 Rapgef2 Cdk16 Cenpw Kcna2 Slc19a3 Rmnd5a Drg1 Nuak2 Mrfap1 Ndufa10
Fubp1 Stk25 Prrt3 Lmnb1 Dnajc15 Ifna4 Mrpl3 Plekhm2 Actg2 Dapk3 Cnnm4 Hint3 Sv2b Tas2r131 Acbd5 Ccdc87 Fgfr2 Arpc4 Lrrtm2 Zfp93 Plxdc1 Tdrkh Star C8ORF34 C11ORF95
Nmrk2 Smarcal1 Unc93a Ablim1 Hs6st1 Them4 Mrps2 Usp25 Polr3a Slc75a1 Eno1 Vps13a Shprh Gata2 Egln3 Ptgfrn Fat1 Fam107b Kdm3b Ppfibp2 Abcf2 Arhgef37 Gls Mrpl13 Zfp638
Sult4a1 Pebp1 Patl1 Slc72a1 Cntnap1 Thy1 Ankle2 Arl6ip4 Hecw1 Atg3 Dcaf6 C6ORF106 Elovl7 Mthfd2l Spdya Ccar1 Pa2g4 Cadm3 Sun1 Mrps31 Arl5a Snapc3 Nae1 KIAA1279 Nat2
Kdm1a Tbl1xr1 Cltc Deaf1 Metap1 Eml4 Zfp629 Tfec Iqgap1 Ptpn14 Lrrfip1 Dis3l Cgn Ptprb Mmgt1 Kcnq2 Sin3b Wdr75 Shmt2 Crtc1 Gna14 KIAA0586 Usp5 Togaram1 Slc45a1
Rapgef5 Brms1l Sephs1 Fbxo42 Kif1c Rnf145 Fyttd1 Fzd7 Sgsm3 Sgo1 Ferd3l Herc2 Stbd1 Fads3 C1ORF131 Lrrc47 Ltn1 Rpl28 Tm9sf2 Tmem8b Atp6v1d Glrx5 Ccdc88a Cpeb3 CCT8L2
Nom1 Elp1 Mtrex Crat Selenom Dvl3 Kctd10 Pole4 Ctsd Ddhd2 Zmat3 Ano7 Agps Parg Ssna1 Zmynd19 Tmem63b Klhl4 Strbp Nefl Atp5f1d Ap1g2 Rbm22 Armc9 Tkfc
Kcna6 Ccno Btbd2 Adap1 Kcnj3 Atg4b C15ORF59 Rpgrip1 Mrpl45 Lrrc61 Srsf4 Atpaf1 Galnt6 Ccdc91 Trappc3 Gdf3 Eno2 Fbxo11 Scrt2 Ube4b Pdzd2 Ints1 Tff1 Unc5cl Nrk
C12ORF5 Arhgef2 Lrrc4 Lig4 C19ORF52 Nfx1 Immt Eif4b Npb Ccdc66 Coxfa4 Kif20a Higd2a Erp44 Max Ywhah Ufd1 Zbtb39 Galr3 Ghitm Nsmce2 Arhgef3 Tpi1 Btbd1 Ttc19
